regulation of tumor necrosis factor production
Mus musculus, Gene Ontology annotations

Any process that modulates the frequency, rate or extent of tumor necrosis factor production.

Identifier: GO:0032680
Synonyms: regulation of cachectin production; regulation of TNF production; regulation of TNF-alpha production; regulation of tumor necrosis factor-alpha production
Parent terms: is a regulation of tumor necrosis factor superfamily cytokine production
Regulates: regulates tumor necrosis factor production
Child terms with annotated genes: negative regulation of tumor necrosis factor production (72); positive regulation of tumor necrosis factor production (120)
Aspect: biological process
Evidence codes: IDA direct assay; IEA electronic annotation; IGI genetic interaction; IMP mutant phenotype; ISO sequence orthology; ISS sequence or structural similarity

Genes annotated directly (17):
- Angpt1 (angiopoietin 1): acts upstream of or within, IDA PMID:20060382
- Card9 (caspase recruitment domain family, member 9): acts upstream of or within, IMP PMID:16862125
- Cd300ld (CD300 molecule like family member d): acts upstream of or within, IDA (regulates tumor necrosis factor production) PMID:17543387
- Cd47 (CD47 antigen (Rh-related antigen, integrin-associated signal transducer)): involved in, ISO
- Cx3cr1 (C-X3-C motif chemokine receptor 1): involved in, IGI with UniProtKB:P05067 (occurs in microglial cell; part of cellular response to lipopolysaccharide) PMID:23499256
- Fcer1g (Fc receptor, IgE, high affinity I, gamma polypeptide): involved in, ISO
- Foxp1 (forkhead box P1): involved in, ISS; ISO
- Kcnn4 (potassium intermediate/small conductance calcium-activated channel, subfamily N, member 4): involved in, ISO
- Ltf (lactotransferrin): involved in, ISS; IEA; ISO
- Mapkapk2 (MAP kinase-activated protein kinase 2): involved in, IMP PMID:10559880; ISS; IEA; ISO
- Myd88 (myeloid differentiation primary response gene 88): acts upstream of or within, IMP PMID:25084278
- Sirpa (signal-regulatory protein alpha): involved in, ISO; IEA
- Tbc1d23 (TBC1 domain family, member 23): acts upstream of or within, IMP PMID:22312129
- Tlr4 (toll-like receptor 4): involved in, ISO; IEA
- Trex1 (three prime repair exonuclease 1): acts upstream of or within, IMP PMID:24218451
- Ube2j1 (ubiquitin-conjugating enzyme E2J 1): acts upstream of or within, IGI with Mapkapk2 (occurs in macrophage; regulates tumor necrosis factor production) PMID:24020373
- Zfp36 (zinc finger protein 36): involved in, ISS; IEA; ISO

Genes annotated directly: involved in, IEA (9):
Ptpn11, Ptpn6, Sirpb1a, Sirpb1b, Sirpb1c, Tlr1, Tlr2, Tlr5, Tlr6

Shown not to apply (1):
- Tnfsf18 (tumor necrosis factor (ligand) superfamily, member 18): involved in, IMP PMID:24107315

Further genes annotated to more specific terms (175):
Ccr5, Clec4a4, Il4, Akap8, Tyrobp, Ephb2, Havcr2, Nr1h4, C5ar2, App, Ccl19, Ptger4, Il17a, Arrb2, Gpnmb, Pycard, Lrrk2, Fcgr2b, Lgals9, Hspb1, Abcc8, Camp, Twist1, Cactin, Ccn1,
Plcg2, Syk, Adam17, Vsir, Sash3, Il23a, Spn, Cd84, Nfkbil1, Foxp3, Hdac3, Clec7a, Ccr7, Akap12, Cx3cl1, Tnfaip3, Lilra5, Chrna7, Hmgb1, Tlr3, Cd2, Btk, Fcgr1, Trim30a, Il10,
Dhx9, Gstp2, Wnt5a, Tlr9, Il1a, Lpl, Tirap, Nlrc3, Nod2, Arhgef2, Acp5, Flt3, Bcl3, Hsf1, Gas6, Oas1a, Cd24a, Fxr1, Axl, Lep, Dicer1, Cidea, Clec4a3, Hspd1, Ccl3,
Il12b, Selenok, Mmp8, Ccr2, Ccl4, Ghrl, Mavs, Fcgr3, Elf4, Oas1d, Clu, Pomc, Ptprc, Cd36, Pik3r1, Zbtb20, Stat3, Oas1h, Arid5a, Nfatc4, Il27ra, Frmd8, Lbp, Il18, Oas1f,
Ly96, Oas2, Errfi1, Ticam1, Cyba, Ifng, Tnfrsf1a, Sphk2, Syt11, Setd4, Nrdc, Sirt1, Oas1e, Fzd5, Arfgef2, Adam10, Ighe, Ptger2, Oas1c, Ager, Igf1, Nucleolin, Lrrfip2, Rad21, Irak3,
Selenos, Csf1r, Gstp3, Twist2, Ilrun, Il33, Psen1, Bpi, Trem2, Cd14, Siglech, Cd209b, Adipoq, Hdac1, Clec4a2, Mif, Cybb, Gpr18, Zc3h12a, Gdnf, Fadd, Ptprj, Tspo, Clec4a1, Il6,
Nod1, Tgfb1, Pten, Mc1r, Spon2, Arg2, Rigi, Hdac2, Slamf1, Oas3, Ghsr, Gstp1, Jak2, Ptpn22, Ccl2, Tnfrsf8, Ifngr1, Rara, Ripk1, Ripk2, C1qtnf4, Ifih1, Thbs1, Isl1, Ptafr
